Gene set: NUDCD1
Species: Homo sapiens
Database: Harmonizome dataset Pathway Commons Protein-Protein Interactions
Description: NudC domain containing 1.  (NCBI Entrez Gene Database, 84955)
Link: http://www.ncbi.nlm.nih.gov/gene/84955
Set type: interacting protein
Association: protein-protein associations from low-throughput or high-throughput protein-protein interaction data
Measurement: association by data aggregation

Genes (64):
- AKT3 (AKT serine/threonine kinase 3)
- ANKRD52 (ankyrin repeat domain 52)
- ARAF (A-Raf proto-oncogene, serine/threonine kinase)
- ARCN1 (archain 1 coat protein complex I subunit delta)
- C11orf58 (chromosome 11 open reading frame 58)
- CHD4 (chromodomain helicase DNA binding protein 4)
- CHERP (calcium homeostasis endoplasmic reticulum protein)
- COPA (coat protein complex I subunit alpha)
- COPB1 (coat protein complex I subunit beta 1)
- COPB2 (coat protein complex I subunit beta 2)
- COPE (coat protein complex I subunit epsilon)
- COPG1 (coat protein complex I subunit gamma 1)
- COPG2 (coat protein complex I subunit gamma 2)
- COPZ1 (coat protein complex I subunit zeta 1)
- DDX41 (DEAD-box helicase 41)
- DHX15 (DEAH-box helicase 15)
- DHX16 (DEAH-box helicase 16)
- DHX33 (DEAH-box helicase 33)
- DHX38 (DEAH-box helicase 38)
- DHX40 (DEAH-box helicase 40)
- DHX8 (DEAH-box helicase 8)
- DNHD1 (dynein heavy chain domain 1)
- ERBB4 (erb-b2 receptor tyrosine kinase 4)
- ERP44 (endoplasmic reticulum protein 44)
- FANCI (FA complementation group I)
- FUOM (fucose mutarotase)
- GBA1 (glucosylceramidase beta 1)
- GCFC2 (GC-rich sequence DNA-binding factor 2)
- GNL2 (G protein nucleolar 2)
- HECW2 (HECT, C2 and WW domain containing E3 ubiquitin protein ligase 2)
- IFRD2 (interferon related developmental regulator 2)
- LIN28B (lin-28 RNA binding posttranscriptional regulator B)
- MPND (MPN domain containing)
- NPM1 (nucleophosmin 1)
- NUP85 (nucleoporin 85)
- NXF1 (nuclear RNA export factor 1)
- PARP1 (poly(ADP-ribose) polymerase 1)
- PAXBP1 (PAX3 and PAX7 binding protein 1)
- PDCD10 (programmed cell death 10)
- PLD3 (phospholipase D family member 3)
- PPM1G (protein phosphatase, Mg2+/Mn2+ dependent 1G)
- PPP6R3 (protein phosphatase 6 regulatory subunit 3)
- PWP2 (PWP2 small subunit processome component)
- RBM5 (RNA binding motif protein 5)
- SF3A1 (splicing factor 3a subunit 1)
- SF3A2 (splicing factor 3a subunit 2)
- SF3B1 (splicing factor 3b subunit 1)
- SF3B2 (splicing factor 3b subunit 2)
- SF3B3 (splicing factor 3b subunit 3)
- SF3B4 (splicing factor 3b subunit 4)
- SHPRH (SNF2 histone linker PHD RING helicase)
- SLC34A2 (solute carrier family 34 member 2)
- SLC38A12 (solute carrier family 38 member 12)
- STK25 (serine/threonine kinase 25)
- TBL3 (transducin beta like 3)
- TFIP11 (tuftelin interacting protein 11)
- TYMP (thymidine phosphorylase)
- UBA5 (ubiquitin like modifier activating enzyme 5)
- UBC (ubiquitin C)
- USP36 (ubiquitin specific peptidase 36)
- UTP18 (UTP18 small subunit processome component)
- VWA8 (von Willebrand factor A domain containing 8)
- WDR3 (WD repeat domain 3)
- WDR36 (WD repeat domain 36)
